GO term: D-serine catabolic process
Species: Mus musculus
Database: Gene Ontology annotations
Description: The chemical reactions and pathways resulting in the breakdown of D-serine.
Identifier: GO:0036088
Synonyms: D-serine breakdown; D-serine catabolism; D-serine degradation
Parent terms: is a D-amino acid catabolic process
Aspect: biological process
Evidence codes: IBA biological aspect of ancestor; IEA electronic annotation; ISO sequence orthology

Genes annotated directly (1):
- Dao (D-amino acid oxidase): involved in, IBA; IEA; ISO
